Organism: Homo sapiens
Source: Harmonizome dataset GO Biological Process Annotations 2025
Set type: biological process
Association: gene-biological process associations from curated gene annotations
Measurement: association by literature curation

Genes (11):
AHCTF1, FXR1, NDC1, NUP107, NUP153, NUP205, NUP93, NUP98, RTN4, TMEM170A, TPR

Gene set: nuclear pore complex assembly
The aggregation, arrangement and bonding together of a set of components to form a nuclear pore complex. (Gene Ontology, GO_0051292)
Link: http://amigo.geneontology.org/amigo/term/GO:0051292
